immunodeficiency 102
Danio rerio, Alliance of Genome Resources disease annotations

A T cell and NK cell immunodeficiency that is characterized by the onset of recurrent sinopulmonary, mucosal, and other infections in early childhood, usually accompanied by refractory autoimmune cytopenias and that has material basis in hemizygous mutation in the SASH3 gene on chromosome Xq26.

Identifier: DOID:0061072
Synonyms: IMD102
Parent terms: is a X-linked recessive disease; is a T cell and NK cell immunodeficiency
Evidence codes: IEA electronic annotation

Associated genes (1):
- sash3 (SAM and SH3 domain containing 3): implicated via orthology, IEA based on SASH3 (Hsa)
